Organism: Xenopus tropicalis
Source: Alliance of Genome Resources disease annotations
Evidence codes: IEA electronic annotation

Associated genes (6):
- hkdc1l (hexokinase domain containing 1 like): implicated via orthology, IEA based on GLK1 (Sce)
- hk3 (hexokinase 3): implicated via orthology, IEA based on GLK1 (Sce)
- ins (insulin): implicated via orthology, IEA based on INS (Hsa), Ins2 (Mmu)
- hk1 (hexokinase 1): implicated via orthology, IEA based on GLK1 (Sce)
- gck (glucokinase (hexokinase 4)): implicated via orthology, IEA based on GLK1 (Sce)
- hkdc1 (hexokinase domain containing 1): implicated via orthology, IEA based on GLK1 (Sce)

Further genes annotated to more specific terms (8):
- LOC108645569 (gastrula zinc finger protein XlCGF53.1)
- glis3 (GLIS family zinc finger 3)
- ptf1a (pancreas associated transcription factor 1a)
- kcnj11 (potassium inwardly rectifying channel subfamily J member 11)
- znf853 (zinc finger protein 853)
- LOC108644779 (oocyte zinc finger protein XlCOF7.1-like)
- LOC116407560 (zinc finger protein OZF-like)
- LOC105945432 (oocyte zinc finger protein XlCOF7.1-like)

Disease: neonatal diabetes mellitus
A diabetes mellitus that is characterized by hyperglycemia occurring within the first 6 months of life.
Identifier: DOID:11717
Synonyms: diabetes mellitus syndrome in newborn infant; neonatal diabetes
Parent terms: is a Infant, Newborn, Diseases; is a diabetes mellitus
Child terms with annotated genes: transient neonatal diabetes mellitus (7); neonatal diabetes mellitus with congenital hypothyroidism (1); permanent neonatal diabetes mellitus (4)
